16651414-Supp4
Homo sapiens, Harmonizome dataset GeneSigDB Published Gene Signatures

Study: PMID:16651414
Link: http://genesigdb.org/genesigdb/signaturedetail.jsp?signatureId=16651414-Supp4
Set type: PubMedID
Association: gene-PubMedID associations by PubMedID of publication reporting gene signature
Measurement: association by data aggregation

Genes (375):
GSE1, SLC11A1, SPDEF, MGLL, STRC, ME2, LYAR, CRTC2, BIRC3, IL15, PNRC1, EFHC1, BTN3A3, ZDHHC18, SPRED2, REEP6, CD300A, NMI, M6PR, POLR2M, MCMBP, TMEM158, SMIM14, SNHG12, CCL5,
METRN, HLA-C, SOD2, ZNF703, ZG16B, NTM, TTC28, LAMP5, NPDC1, RELB, ZMYND8, DDX47, RARA, IRAK1, IL32, CDC123, PRKG1, FAM174B, PPARA, MEGF9, CD47, KPNA4, VEZF1, FOXM1, ACSL5,
RETSAT, FAS, ARFGEF3, LCP2, DDX11, GREB1, VCAM1, CBR4, GYG1, MOB3B, CENPA, IGLL3P, SPOCK1, NUP62, CDCA2, LRBA, LDHB, HSPB1, HEATR1, CA12, GRWD1, ATP8B1, FOXA1, MRTO4, IKBKE,
PNPLA4, ZNF844, LAPTM5, CFLAR, HLA-G, IGLC2, IL15RA, RAB17, LURAP1L, TAP2, GCNT2, HLA-J, CEP55, DNAJC9, IL13RA1, SNORA16A, RIOK1, PIM2, IL2RA, FAM171A1, IL20RB, CNIH3, RAB3D, OCEL1, AKT1,
LARS1, PCOLCE2, VSTM4, ETV6, TNIP1, PSMG4, APOL6, GLRX, NFKB2, PPP1R3C, SRGN, AK3, TAPBP, LARP6, STN1, QPCT, MCM10, TGFB3, NCK1, CCR1, ZNF823, C9orf152, SNORA11, GBP4, TYMP,
ESR1, PSMB9, THEMIS2, CACFD1, AR, SLC2A10, RND1, ADIRF, TTC3, COX6C, CXCL16, CTSS, GMPS, TRABD, FAM241A, RNF103, SIDT1, IL1B, MCM5, ZNF91, CLIP4, ANP32E, LILRB1, CALHM6, MIIP,
OPTN, TMEM192, HHAT, SPOPL, MAGED2, DALRD3, PRMT1, MTHFD1L, YBX3, ATP2C1, NR1H3, HCG11, TNFRSF1B, KDM4B, TTC22, KIAA2013, GPD1L, ISY1, XPNPEP1, C11orf52, CDC42EP4, CNPY4, FRMD4A, CXXC5, TSPAN1,
GGPS1, HOXC5, NFKB1, NUP50, RASGEF1A, DRC9, THSD4, ECE2, GBP5, PBLD, IFNAR2, IRF1, HORMAD1, CREB3L4, KLRC1, TOX3, IL27RA, NPL, RASSF4, ELF4, NUB1, CUL2, LILRA6, WARS1, TP53INP2,
HDGF, PRF1, PPA1, SH2D2A, ZNF625, CRY2, NUMA1, ETV7, SSR3, NFKBIE, PGRMC2, ERBB4, AGR2, IGLL5, CYBA, ANKRD50, PRR15, MSN, APBA2, TAP1, DOLK, CLCN3, PHB2, TPBG, HLA-F,
CD38, FXN, APBB2, POLD1, VPS72, C9orf72, AHNAK, CMBL, TFAP2B, RNF19B, ITGB5, RALGPS2, PSTPIP2, MRPS14, DAAM1, MAML3, RGS1, ZFHX3, SLC5A6, ELAPOR2, C1S, WFS1, ST8SIA1, GNL3L, RGS10,
KICS2, ZNF443, NOP2, PIM1, TSC22D3, SOCS3, HCP5, CRIP2, KRT18, CERS6, E2F5, GATA3, ZKSCAN1, MYBBP1A, ELMOD2, PGAM5, POLR3C, BIN1, RNF207, COPS8, PLEKHH3, GALNT10, ELAPOR1, PSMB8, HLA-A,
DNAJA1, TBC1D9, COMP, TIMP3, PUS1, RNU1-1, SLC39A9, DRAM1, CXCL10, VIPR1, PSMB4, TNFAIP2, NUP93, TNFRSF10B, ENPP1, CLEC7A, ITGBL1, ZBTB42, MLPH, BMAL2, KANK2, RAP2B, ADAM8, LYSMD2, MYNN,
C1R, NCAPD2, NFE2L3, THBS4, CDCA3, PUM3, MAGI3, NUDT4, GABRP, CIRBP, PDGFD, CCDC28B, SYTL2, SEC16A, CSF1, PRTFDC1, RCL1, LAP3, ORC1, BCL2L12, RXRA, PTPN2, WIPF2, RAB30, RGS5,
CBS, XRCC6, CGAS, DORIP1, NDUFC2, GTPBP4, STS, TMEM63C, C1RL, C1orf174, TRIL, XBP1, SLC45A4, DESI1, TMEM134, INTS13, GPR84, RFX5, VPS37D, TAF4B, PQBP1, TAPBPL, PRKD3, FBL, HID1,
CACNA1D, ICAM1, HLA-B, MAGOHB, ARRB2, LAMP3, TEAD4, ST6GALNAC2, GRP, GABBR1, CDK18, TCOF1, LNX1, STYK1, BRWD1, NHERF1, LRRC17, MOXD1, PARVB, FDCSP, LILRB2, EMILIN2, CDKN2A, PSMB2, GPC1
